Organism: Homo sapiens
Source: ChEA3 tissue library, muscle
Content: genes co-expressed with the factor in samples of this tissue

Co-expressed genes (300):
THNSL1, ATP5PB, RBM18, MRPL58, ASNSD1, MTIF2, TIMMDC1, COQ3, MRPS9, C18ORF21, MTERF3, MKKS, MRPL15, MRPS35, MRPL16, MTRES1, SMIM20, LYSET, ARV1, PEX7, RDH14, RTN4IP1, OXSM, CHCHD4, NDUFA5,
NFU1, MTNAP1, CMC4, CIAO2A, EBAG9, TMEM177, TMEM186, TRMT10C, COQ5, DLD, PDHB, FAM174A, FDX1, GHITM, TOMM40L, MMUT, PRDX3, HCCS, DMAC1, STRADB, NDUFAB1, MRPS27, PCMT1, MAIP1, GTF3C6,
NDUFB3, SDHD, COPS3, MTX2, ETFRF1, PET117, MRPL35, MRPS16, SNAPIN, MRPL11, HARS2, ISCA2, MOCS2, GNPAT, MRPS10, GPN3, PEX12, SIRT4, MRPS7, VBP1, NDUFAF1, ETFA, PXMP2, LACTB2, NARS2,
SUCLG1, HDDC3, ATP5PO, PPID, HAX1, ATP5F1C, SUCLA2, PEX11B, COXFA4, ALKBH8, MALSU1, NDUFAF7, LTAP1, COPS4, NIF3L1, MRPL1, NDUFA8, RWDD4, HIBADH, HINT2, RPIA, RWDD2B, MRPS18B, SMIM10L1, TSG101,
SMIM30, PDCD2L, DECR1, DNAJC12, C11orf71, NDUFV2, MPC1, SLC25A38, SDHB, NDUFC1, GCSH, PDHX, SFXN4, MARS2, KAT14, NKIRAS1, VDAC1, COQ2, GTPBP8, PSMC2, CEP20, FASTKD3, MRPL37, PRADC1, PAIP1,
XTBD1, MRPL10, APOO, CUL2, RPP25L, COA6, GRSF1, NDUFAF4, ATPAF1, UROS, RAB4A, NDUFB5, COX6C, ACADM, TIMM21, UQCRC2, SNRNP25, ZC3HC1, GFM2, ASB13, RP11-178C3.1, DDX1, CISD1, ELP5, PARS2,
TRMT61B, UQCRB, GCDH, ZNF658B, MRS2, UQCRFS1, RP5-1028K7.3, PARL, ATG4A, ATP5MC1, NDUFS3, COX4I1, MIMS1, ABHD10, ZMYND12, FASTKD5, UBL4A, NDUFB11, DLAT, PRKAG1, FBXO45, COA5, AKAP7, HSD17B8, FRAT2,
ZNF511, TSFM, SLC25A11, VDAC3, NTAQ1, MPC2, NDUFB8, DRG1, ABRAXAS2, NDUFA1, GTF3A, ATP23, EIF2B5, ATP6V1E2, FKBP3, SMIM19, FAM47E-STBD1, GRPEL1, AMZ2, ISCA1, RNF128, LIPT2, NIPSNAP2, ISCU, SUCLG2,
PEX19, NDUFA6, FH, POPDC3, EIF3J, FECH, UNG, MRPL9, PHYH, OSGEPL1, TMEM203, TBCE, MRPS28, POLR3GL, MRM2, MRPL34, MRPL44, WDR53, ANKRD46, MICU2, UQCC6, NDUFS2, RP11-80H18.3, GON7, SEPHS1P6,
CCDC43, NDUFS4, E2F6, SMIM13, FUNDC2, MRPL2, KARS1, NT5M, CMC1, CHCHD3, CDC37L1, POLE3, DNAJC19, CLYBL, MRPL39, MLX, MRPL50, ASF1A, SLC25A46, TTC32, SPATA24, UFSP2, ALKBH1, RAD17, PLAAT1,
MTCH2, ZCCHC10, ATF1, IMMT, SLC25A20, SPR, ECI2, CYCS, PAQR4, HDDC2, MGST2, TMEM11, SMCO1, EMC9, SPRYD7, COX5A, PCGF6, MRPS18A, COQ6, COX6B1, KRT8P12, TACO1, DDO, MRPL14, RP11-320L11.2,
LYRM2, NRL, NPRL2, GDE1, DNAJC28, LSMEM1, MRPS24, CYC1, NUDT12, ALKBH3, ZNF32, UQCC4, NDUFA12, NIPSNAP3B, PEBP1, RCHY1, RPAP3, HMGCL, SAMM50, CUTC, DPH2, ENSA, MRPS33, COPS5, FAHD1

Transcription factor: ZNF30 (zinc finger protein 30)
